Organism: Homo sapiens
Source: Harmonizome dataset GWASdb SNP-Phenotype Associations
Set type: phenotype
Association: gene-phenotype associations by manual GWAS curation
Measurement: genetic association by data aggregation from genome-wide association and other genetic association studies

Genes (864):
IL23R NOD2 APOE CARD9 IL33R CARINH MST1 CCHCR1 ATG16L1 HLA-DPA1 FCGR2A PLCE1 ALDH2 ADH1B TNFSF15 PUS10 HLA-DPB1 INAVA PTPN2 IL18RAP ACKR1 PSCA ZMIZ1 IL18R1 HBB
TOMM40 ZGPAT UBE2L3 SLC9A4 ZNF300 STAT3 SMAD3 CDKAL1 BCO2 LPA GPR65 HECTD4 LDLR HLA-DQB2 CHEK2 GPR35 THADA SNX20 PRKAA1 IL18 SMAD7 TEX12 DENND1B IL38 TTL
APEH NKX2-3 PARK7 BACH2 ERAP2 SLC9A2 RUNX1 SBNO2 OTUD3 IL27 LACC1 STAT4 ACAD10 HLA-DQB1 HEATR3 BSN LSP1 JAZF1 SLC52A3 DAP IL1R1 DNAH11 PDE4D ABO RTEL1
IL2RA TLR1 KIF1B CDC37 RET CLN3 CCNY BTNL2 IL36R C2 SRD5A2 NR5A2 SEMA6A MAML2 GNA12 CSGALNACT2 KSR1 ADH7 SP140 DPY30 PLCL1 RASGEF1A IFNGR2 BARX1 OR51F1
CRTC1 SPAST RORC TUBD1 CRP ADCY3 GFRA1 WWOX TSPAN14 FUT2 FAM114A1 NLRC4 PLOD3 SLC30A6 FEN1 FLJ31356 AMT TLR10 XBP1 ATXN2L CHRM2 GPR183 HORMAD2 ESRRG NDFIP1
ADH4 LOC285626 OR10J1 ST6GAL1 OR51B5 FCRL6 CR1 CADM3 TRAF3IP2-AS1 PTPDC1 DEPDC5 MUC1 NPAS3 SCAMP3 BLTP1 HLA-DQA1 MICA ADH1C TLR6 POU2AF3 INTS11 CD6 TYK2 LRFN2 ZNF831
CEP43 IL10 CT83 APBB1IP CREBRF DSCAM GSDMB BANK1 PCSK7 POU2AF2 ATG16L2 LY6K FCER1A PNKD ANKRD55 NFKB1 MCC PEBP4 TRAFD1 BRAP CCDC63 RNASET2 TMEM258 SMG6 SLC22A17
CNTN4 KIF16B KIR2DS4 CACNA2D1 GCKR SPON1 FRMD6 MAP3K8 RIT1 CRTC3 FRMD4A BNIP1 TEX41 LAMA5 PPP5C APOA1 ATP2B4 CADM2 FGF12 ITPR2 RSPO3 POLD3 GRIK1 ADARB2 TM9SF4
TNFSF8 LPXN C10orf55 AGBL4 KHDRBS2 PES1 KIF21B SYK SCUBE1 DNMT3A ITLN1 PRKCB DNMT3B DIP2B SIK3 HMGCR NANP RYR2 CHST11 ZBTB20 PTGIR HECW1 ERC2 GRID1 TAP1
DCLK1 KCNQ2 CPEB4 CSNK1A1 RHPN2 SCN3A SLC2A9 CNTN5 ATXN1 ZNF365 SLC22A23 PER3 MACROD2 LINC01621 SORCS1 HSP90AA6P IPMK SLC22A3 HDAC7 ELF1 MTMR3 CHD9 TEX9 HELQ DUSP16
SFMBT1 CDH1 MLN NOC3L ABCG8 GRIN2A NKD1 NRG1 RGS14 NAA25 SLAIN2 SLC26A9 MLPH CAVIN1 MYNN TCF4 ZFP90 SKAP2 CYLD DAG1 IL17REL SLC39A6 IL7R DCC JAK2
SLCO1B1 ADCY2 C1orf21 CCND2 WHRN RELN CCR2 LAMC1 SEMA5B OCA2 TMC1 GREM1 TCTA SURF4 MTAP NRAD1 ABHD1 CDH17 C1orf141 MTMR6 OSBPL3 FKBP1A SLC22A4 KANK1 SREBF2
NOTCH1 DGKH TFDP1 CYP4F8 IKZF3 LYRM4 RHOA TBX3 FCHSD2 ALDH1A2 EYS NICN1 IL26 CDH13 BCAS3 TSPAN11 ZFAND5 LOC100288181 SGF29 FAM167A CD244 ST6GAL2 LY6D COMMD10 PSORS1C3
CUBN POMGNT2 AMPH TBL2 TRPC4 ABCC8 ADAD1 HSPA12A MTX1 GRK5 ZNF804A SHROOM3 DRGX LRP1B PTPRM TRIM46 SULT1A1 TSBP1 USP4 ATF1 PAK6 POSTN USP18 DOCK9 JAZF1-AS1
SLC35D1 SLC12A2 SOX6 RBMS3 AHCYL2 HDAC9 CACNA2D3 STAT6 FAM135B AXDND1 TACC2 LOC285484 SPNS1 LGR4 BBX TPH2 NELL1 DCBLD1 CIITA ITGA9 LOC646762 BSN-DT HLA-DOB ADH1A THOC5
CLYBL TRPM3 GNG4 DNAI4 CDC42SE2 IL1RAP WDR27 CAMK2G EFCAB11 SYNJ2 SPARCL1 COL5A3 GJA3 BCAT1 LDLRAD3 IL3 MYH16 CHD6 CALCR ABLIM1 CARD8 MALRD1 SATB2 ARHGEF10L LINC00303
HCG18 DOCK2 RAPGEF5 SLC51A ABHD6 ECPAS DDC MSH5 AGBL1 TAB1 ERICH5 TMEM47 MIER1 RAPGEF6 IQCB1 APOC1 ACSL6 RUFY4 NR1I2 ZKSCAN1 CLPB OSMR ZDHHC23 LAMB1 SNTB1
SH2D4B SLC44A5 DSG1 SMARCAD1 KIAA0825 CELSR1 COL5A1 OR51E2 GNAI2 ZBTB16 ZFAND4 F11 CNTNAP2 CWF19L1 CAPZB CCDC169 GPSM3 LOC728637 SMAD6 RUNX3 HCN1 BPTF ABTB2 SDR9C7 MAST2
CIBAR2 ANKRD44 ZNF664-FAM101A FER1L5 XDH DIS3L2 KLHL32 CPS1 TRAPPC9 PTPRJ SLC24A3 APP CYRIB FRMD3 CXCR2 TCERG1L HIKESHI TRAIP PLXNA4 MTHFD1L MECOM RIC1 CCDC38 FOS ADH6
CD163L1 TBC1D26 CCDC117 CNNM1 CAMKV ANTXRL PRKN PLEKHA6 RALGDS IP6K1 SMTNL2 ATE1 FAM53B TSC22D2 BDNF-AS AKAP13 CAPN5 NCF4 SUGT1P3 GUCY1A2 FRMD5 FADS1 PRIM2 FNIP1 SND1
PCDH7 TTC6 SUPT3H ZFPM2 CACNA1C NEDD4L ARFGEF1 MAP2 SHLD1 MDGA2 AIG1 SPMIP2 EGFR GALNT1 MAGI1 KCNIP1 ISM1 BATF IL1R2 BRD2 WDFY3 MUC21 PLCG2 TDRD9 GJA8
MTHFR EDAR CIAPIN1 PSD3 ATP10B MST1R UGT1A1 SYNJ2BP PRPF18 COL4A2 KIRREL3 STON2 RADIL MED20 ARC PEX5L FREM2 ERBB4 BMPR1B ANKFN1 NRXN3 ZNF385D PCDH9 ELMO1 PXDNL
ADAMTSL3 CYP2C8 TPK1 MON1A PC ZNF532 COL11A2 TLE4 PRMT7 MTMR10 MEIS1 USP45 SMAD1 PAX2 HNMT FDPS SLX9 ALPK3 SDHAF3 CADM1 PTPRD GRIN2B RPS6KA2 NRG3 KCNJ3
DEUP1 AOX2P LHPP NIPA1 RIMBP2 PCM1 POLR2C ROR1 DLGAP1 MFHAS1 RHOU LOC643339 NOTCH4 LOC100505498 TSHZ2 STAC ASH1L SORCS3 THSD7A LILRA4 DZIP1 EPHB2 MTDH FBXO11 GRM8
MLLT3 SLC39A11 LINC00540 SOX5 HNRNPUL1 CETP ARMC8 COL23A1 MEMO1 TET2 CHSY3 RSU1 KAZN LIFR ZEB1 SORCS2 TNXB SEMA3F ATRNL1 CCDC91 PODXL PTPRT OR13D1 HLA-DPB2 LDB2
SRD5A3 TFEC HELZ2 SEZ6L NGEF ASS1 CLSTN2 COL13A1 EIF3E C6orf89 FBLN1 ADCY10 DNAJC13 CASC15 RIT2 GABRG3 CNMD TBC1D22A VAMP3 KIAA1217 PRR16 GBA3 KIF13B LIMCH1 MACROD1
DOP1A LRRTM4 AJAP1 KIAA1549L LOC648987 ZNF329 ST6GALNAC3 HS3ST4 AKNAD1 SERPINB11 ABCC11 SCHIP1 GARIN1B UMODL1 LOC339862 PCDH15 HIVEP3 HERC6 ABCC2 OPCML LOC400927 LINC01587 RNF5 FBXL13 AGPAT1
CAPN13 HPSE2 TBC1D9 KCNB1 ELOVL6 NTM ASTN2 UBE2W ATP6V1E1 MAD1L1 IQCJ GLIS3 LAMA2 SBF2 TMEM132D LOC728755 LUZP2 ASPA MPP2 ZKSCAN2 C2orf66 PGAP1 AUTS2 ZHX2 BCL9
TMCC1 POU5F1 SNCA CLOCK CCDC174 MTR TMEM165 SEMA4B GALNTL6 SAXO5 NKAIN3 SLC9A9 ANKS1B SEMA3E ARHGAP15 TRMT9B SRGAP1 TOX TTN UTRN FAM111B SAMD3 OSBPL1A ABCC5 SGCD
FGF6 CTIF CD38 NXPH1 FAM163A ENTREP2 MICOS10-NBL1 SNAP25 FCRL5 DAB1 KMO PDZRN3 IRAK3 PELP1 DCAF4 CLIC5 SLIT1 ITGB2 LRP5L LYN SLC8A1 MAN2B2 SGK1 LDLRAD4 CSPP1
MGAT5B PADI3 PARD3B SPTBN1 NUP160 CFAP61 LINC00578 CFAP299 DEPTOR TBC1D1 TCF19 EPHB1 AGER PLCXD2 TAGAP ROS1 PDCL2 ANKS1A GPC6 CHD2 KAT6B MB21D2 OSBPL10 MYPN POGLUT2
CCDC88C VWA3B TNC APAF1 IKBIP MAB21L4 TAP2 TMTC1 ABCA8 ZFYVE1 PCNP OTX2-AS1 CLUL1 ERC1 SPATA6L SLC2A5 ARHGAP19 GNG2 DSG3 MYO3A TCF3 VSTM4 RAB6B SAXO6 SLCO1B3
ZNF311 CPM CACHD1 NAALADL2 CSMD1 CD36 BRINP3 SULF2 CAMTA1 QPCT CFB HSD17B7 OPRD1 ELP2 NCKAP5 NBEA GDPD4 RBFOX3 CCDC85A HLA-DRA FHIT CSF2RB MARCHF11 SRPK1 NRDE2
DPYSL2 LINS1 COL19A1 SLC14A2 ZBTB11 HLA-DQA2 MIPEP FERMT1 PDE8A FLJ45872 TEK HLA-C AOX1 ARHGAP18 C15orf32 PLPPR5 SPOCK1 TGFBR1 NOS2 DSCAML1 NPSR1 COL25A1 CNTNAP5 GRM5 SCUBE3
ITGB6 MINDY3 GRIN3A RAB12 PPP2R2B ANXA11 MYO5B ISX WDR46 IMMP2L SIDT1 SLC1A2 SGCZ MIR99AHG

Set: abnormality of the gastrointestinal tract
Link: http://jjwanglab.org/gwasdb/gwasdb2/gwasdb2/go_trait/HP:0011024
